Transcription factor: PGR (progesterone receptor)
Species: Homo sapiens
Database: ChEA3 tissue library, liver
Content: genes co-expressed with the factor in samples of this tissue

Co-expressed genes (300):
RP11-557C9.1 PRLR NKAIN1 CST9 GPR139 PXDNL CTD-2008P7.6 BRIX1P1 RP11-575N15.1 RP11-88E18.1 TNRC18P1 HNRNPA1P14 ESR1 CTD-2046J7.1 SDK2 ITIH6 ZNF107 TRPS1 RP11-16O13.1 DACH1 HCAR1 RGS22 WASF5P GATA3 RP11-124L9.2
TBC1D9 GRAMD4P8 NHLH2 ERBB4 CHCHD3P1 TESMIN PRR12 HIVEP3 ADCY1 ARHGAP35 THSD4 RIMS1 PHF21B BCAS3 ELAPOR1 HOXB13 ZNF138 EVL ZNF415P1 BPTF PRR36 TPSG1 NUFIP2 REPS2 RAD17P1
ZNF808 ARSG TEAD2 IRX5 FAM222B SRGAP1 ARHGEF38 VWA2 PRKACB RP11-486B10.4 SLC25A39P1 SLC39A6 PROB1 RP11-115D7.3 CASZ1 ABO ZNF610 ZNF92 ZNF83 CELSR2 KB-1562D12.2 USP17L19 ZNF680P1 CBX1P2 SYCP2
NCKAP5 RP11-376N17.4 DPRXP4 NAALADL2 C1QBPP2 AC012513.4 PREX1 MRTFB MED13 AL050303.11 BCL2 SARM1 INPP4B POTEI PIK3R3 SUPT6H ADGRV1 LRGUK MED13L PHF12 RP11-1264N5.1 OR4C5 BLTP2 MTND2P31 MYB
AC004813.1 FSIP1 SPDEF TANC2 PCDHGA5 RP11-269G24.8 ZNF609 GARIN3P1 SERTAD4 NFIC GREB1L RP11-311D14.1 SPDYE3 MYO6 SEPHS1P1 KMT2C ARID2 FOXA1 AL136097.1 CACNG4 LLNLR-304A6.2 LDLRAD4 SNRNP70 ZNF701 AL121578.5
SYTL2 GUCY1B2 CMYA5 RP11-345P4.6 PCDHGB1 FTH1P2 ALMS1 SHANK2 RSKR GAMTP2 MTCL2 SYMPK ARFGEF3 RP11-589F5.4 GUSBP3 PPM1D ZNF473 ZNF736 LA16C-431H6.6 KLF8 KMT2D RP11-124L9.1 MPPED2 ZNF766 PCDHGB8P
APPBP2 VAV3 TRAF4 ZMYND8 GOSR1 TULP4 ARID1A PCDHGA9 MAPT CTPS2 RP11-274B21.2 PRDM2 TFAP2A CH17-64J14.4 GRPR NCOA6 INPP5J ANKRD50 CHD6 KAT6B SRPK2 BCLAF3 PCDHGB9P ZNF528 ZNF91
ZFHX2 ARHGAP32 CRACR2A MTND2P26 TAOK1 RP11-98J23.1 SPDYE16 RP11-497H16.5 BICRAL OSBPL9P4 ZNF525 SYAP1 RP11-788M5.3 AC017081.1 AC017081.3 ZNF611 FRYL AC073333.1 RP11-1023L17.1 EP300 PROCA1 HNRNPUP1 SYNE2 CTB-179I1.2 NR2E3
TTC6 ALDH3B2 FBXL20 HNRNPH1P1 NUTM2B DDX3P1 TRPM4 MTCYBP28 SPEN TTC39A TLK2 LMX1B AL023875.1 CELSR1 PTGER3 POTEKP DISP3 SPATA31G1 ZNF480 APBB2 ARHGAP8 RP11-797H7.1 FGF7P1 RP5-1063M23.3 SLC2A3P2
RP11-436M15.1 PBX1 RP11-153M7.3 SLC35E2B RERG RERE OR2W6P MTND1P11 RASEF PKNOX2 POLN DNAI1 LATS1 TET2 ZNF117 ANKRD30B CA12 CAPN13 CFAP44 TBC1D8B COL27A1 SLC4A7 NXPH1 LRRC37A3 ZNF43
NEBL CT62 ZNF662 SHC4 ERV3-1 TACR1 MBD6 MTND1P32 SSH2 FAM231D TMEM212 ORC4 NSRP1 FAM227A ZNF137P MROH4P SPACA6 MLLT6 CDK12 SNRPGP4 IKBKB NAIP KRTAP4-16 TPO ZNF836
HS6ST3 AF111168.1 AC007040.11 ZNF519 ANKHD1-EIF4EBP3 NEDD4 ASTN2 RP11-184J23.2 OR5BJ1P MAST2 KDM4B MECP2 RP11-578F21.4 RP11-483E23.2 ANKRD30A BRWD1 GSE1 ZNF98 NSD3 ERBB2 RPS20P15 HNRNPA3P11 KCTD15 PDZD2 MTND5P29
